Gene list: MYBL2
Species: Homo sapiens
Database: Harmonizome dataset Pathway Commons Protein-Protein Interactions
Description: v-myb avian myeloblastosis viral oncogene homolog-like 2. The protein encoded by this gene, a member of the MYB family of transcription factor genes, is a nuclear protein involved in cell cycle progression. The encoded protein is phosphorylated by cyclin A/cyclin-dependent kinase 2 during the S-phase of the cell cycle and possesses both activator and repressor activities. It has been shown to activate the cell division cycle 2, cyclin D1, and insulin-like growth factor-binding protein 5 genes. Two transcript variants encoding different isoforms have been found for this gene. [provided by RefSeq, Jul 2013] (NCBI Entrez Gene Database, 4605)
Link: http://www.ncbi.nlm.nih.gov/gene/4605
Set type: interacting protein
Association: protein-protein associations from low-throughput or high-throughput protein-protein interaction data
Measurement: association by data aggregation

Genes (74):
B2M, CCNA1, CCNA2, CCND1, CCNE1, CDC34, CDK2, CDK9, CDKN1C, CLTA, CLTC, CREBBP, CSNK2A1, CSTB, CXCR4, E2F1, E2F3, E2F4, E2F5, EIF4H, EP300, FLNA, GOLGA4, H4C6, HDAC2,
HDAC3, HIPK2, HNRNPA2B1, HSBP1, L3MBTL2, LIN37, LIN52, LIN54, LIN9, LZTR1, MAP1LC3B, MAPK6, MYBL1, MYL11, MYL12A, NCOR1, NCOR2, NLK, NPM1, NSFL1C, PARK7, PARP1, PDAP1, PRDX5, RBBP4,
RBL1, RBL2, RPLP1, RPLP2, S100A7, SIN3A, SKP2, SLC4A2, SND1, SPTA1, SPTBN1, SRP9, SUMO2, TBL1XR1, TFDP1, TFDP2, TMOD3, TRIM15, TSNAX, TTF2, UBB, UBE2D4, ZBTB9, ZNF622
